FOLLICULAR LYMPHOMA
Homo sapiens, Enrichr library GWAS Catalog 2025

Set type: genes mapped to variants associated with a trait
Resource: https://www.ebi.ac.uk/gwas

Genes (9):
- CXCR5 (C-X-C motif chemokine receptor 5)
- LPP (LIM domain containing preferred translocation partner in lipoma)
- ETS1 (ETS proto-oncogene 1, transcription factor)
- BCL2 (BCL2 apoptosis regulator)
- HLA-DQB1 (major histocompatibility complex, class II, DQ beta 1)
- HLA-C (major histocompatibility complex, class I, C)
- SLC14A2 (solute carrier family 14 member 2)
- CD86 (CD86 molecule)
- CYBC1 (cytochrome b-245 chaperone 1)
